ritodrine
Homo sapiens, Probes & Drugs

Targets (35):
- ATP2B2 (ATPase plasma membrane Ca2+ transporting 2): inhibitor
- ATP2C2 (ATPase secretory pathway Ca2+ transporting 2): inhibitor
- KCNN2 (potassium calcium-activated channel subfamily N member 2): activator
- SLC6A2 (solute carrier family 6 member 2): biochemical pActivity 5.59
- ATP2A1 (ATPase sarcoplasmic/endoplasmic reticulum Ca2+ transporting 1): inhibitor
- KCNMB2 (potassium calcium-activated channel subfamily M regulatory beta subunit 2): activator
- KCNMB4 (potassium calcium-activated channel subfamily M regulatory beta subunit 4): activator
- MYLK (myosin light chain kinase): inhibitor
- OPRM1 (opioid receptor mu 1): biochemical pActivity 5.11
- TMEM97 (transmembrane protein 97): biochemical pActivity 5.57
- KCNMB3 (potassium calcium-activated channel subfamily M regulatory beta subunit 3): activator
- KCNMB1 (potassium calcium-activated channel subfamily M regulatory beta subunit 1): activator
- KCNMA1 (potassium calcium-activated channel subfamily M alpha 1): activator
- KCNN1 (potassium calcium-activated channel subfamily N member 1): activator
- ADRB3 (adrenoceptor beta 3): biochemical pActivity 5.43
- ATP2B3 (ATPase plasma membrane Ca2+ transporting 3): inhibitor
- KCNJ15 (potassium inwardly rectifying channel subfamily J member 15): activator
- KCNJ14 (potassium inwardly rectifying channel subfamily J member 14): activator
- SIGMAR1 (sigma receptor chaperone 1): biochemical pActivity 6.23
- ATP2B1 (ATPase plasma membrane Ca2+ transporting 1): inhibitor
- ATP2C1 (ATPase secretory pathway Ca2+ transporting 1): inhibitor
- KCNN4 (potassium calcium-activated channel subfamily N member 4): activator
- LMNA (lamin A/C): biochemical pActivity 5.8
- KCNJ8 (potassium inwardly rectifying channel subfamily J member 8): activator
- ATP2B4 (ATPase plasma membrane Ca2+ transporting 4): inhibitor
- ADRB1 (adrenoceptor beta 1): degrader, agonist
- KCNJ1 (potassium inwardly rectifying channel subfamily J member 1): activator
- KCNN3 (potassium calcium-activated channel subfamily N member 3): activator
- KCNJ12 (potassium inwardly rectifying channel subfamily J member 12): activator
- SLC6A4 (solute carrier family 6 member 4): biochemical pActivity 5.39
- ADRB2 (adrenoceptor beta 2): agonist; biochemical pActivity 9.3
- KCNJ11 (potassium inwardly rectifying channel subfamily J member 11): activator
- ATP2A2 (ATPase sarcoplasmic/endoplasmic reticulum Ca2+ transporting 2): inhibitor
- SULT1C4 (sulfotransferase family 1C member 4): substrate
- KCNJ10 (potassium inwardly rectifying channel subfamily J member 10): activator
